# siderophore-iron import into cell

Organism: Candidozyma auris
Source: Gene Ontology annotations
Aspect: biological process
Evidence codes: IEA electronic annotation

A process in which iron (Fe3+) is solubilized by ferric iron-specific chelators, known as siderophores is imported into the cell by transmembrane transport or endocytosis.

Genes annotated directly (1):
- B9J08_002110: acts upstream of or within, IEA

Identifier: GO:0033214
Synonyms: iron assimilation by chelation and transport
Parent terms: is a import into cell; is a siderophore-dependent iron import pathway; is a iron coordination entity transport
